Set: mitotic spindle assembly checkpoint (GO:0007094)
Organism: Caenorhabditis elegans
Source: WormEnrichr library GO Biological Process GeneRIF
Set type: genes linked to the term through PubMed papers that mention both

Genes (10):
- bub-3 (Mitotic checkpoint protein bub-3)
- cyb-3 (G2/mitotic-specific cyclin-B3)
- hcp-1 (HoloCentric chromosome binding Protein)
- hcp-2 (HoloCentric chromosome binding Protein)
- mdf-1 (uncharacterized protein)
- mdf-2 (HORMA domain-containing protein;Mitotic spindle assembly checkpoint protein MAD2A)
- npp-5 (Nuclear pore complex protein 5)
- pch-2 (Putative pachytene checkpoint protein 2)
- spdl-1 (Spindly-like protein spdl-1)
- zyg-11 (Early embryogenesis protein zyg-11)
